GO0009298 gdp mannose biosynthetic process
Homo sapiens, miEAA, miRWalk GO mature

microRNAs (11):
hsa-miR-148b-3p, hsa-miR-155-5p, hsa-miR-193b-3p, hsa-miR-26b-5p, hsa-miR-320a-3p, hsa-miR-324-5p, hsa-miR-328-3p, hsa-miR-4326, hsa-miR-484, hsa-miR-877-3p, hsa-miR-877-5p
